# apical cytoplasm

Organism: Macaca mulatta
Source: Gene Ontology annotations
Aspect: cellular component
Evidence codes: IEA electronic annotation

The region of the cytoplasm located at the apical side of the cell. Used in reference to animal polarized epithelial cells.

Genes annotated directly (4):
- SNX10 (sorting nexin 10): located in, IEA
- MYO7B (myosin VIIB): located in, IEA
- DNAAF11 (dynein axonemal assembly factor 11): is active in, IEA
- VANGL2 (VANGL planar cell polarity protein 2): located in, IEA

Identifier: GO:0090651
Parent terms: is a cellular anatomical structure; part of cytoplasm; part of apical part of cell
